# PMC7071697 F3

Organism: Homo sapiens
Source: Enrichr library PFOCR Pathways 2023
Set type: genes read from a pathway figure of a published paper
Resource: https://pfocr.wikipathways.org/

Genes (9):
CDH1, CDH5, GSK3B, MAK, SMAD2, SMAD3, TWIST1, ZEB1, ZEB2

Study: PMC7071697
